Organism: Homo sapiens
Source: Harmonizome dataset HMDB Metabolites of Enzymes
Set type: metabolite
Association: protein-metabolite associations by manual literature curation
Measurement: association by literature curation

Genes (34):
- APOA1 (apolipoprotein A1)
- APOA4 (apolipoprotein A4)
- APOA5 (apolipoprotein A5)
- APOB (apolipoprotein B)
- APOC3 (apolipoprotein C3)
- APOE (apolipoprotein E)
- CD36 (CD36 molecule (CD36 blood group))
- CEL (carboxyl ester lipase)
- CES1 (carboxylesterase 1)
- CETP (cholesteryl ester transfer protein)
- CPT1A (carnitine palmitoyltransferase 1A)
- CPT1B (carnitine palmitoyltransferase 1B)
- CPT2 (carnitine palmitoyltransferase 2)
- DGAT1 (diacylglycerol O-acyltransferase 1)
- DGAT2 (diacylglycerol O-acyltransferase 2)
- LIPA (lipase A, lysosomal acid type)
- LIPC (lipase C, hepatic type)
- LIPE (lipase E, hormone sensitive type)
- LIPF (lipase F, gastric type)
- LIPG (lipase G, endothelial type)
- LPL (lipoprotein lipase)
- MGLL (monoglyceride lipase)
- MOGAT1 (monoacylglycerol O-acyltransferase 1)
- MOGAT2 (monoacylglycerol O-acyltransferase 2)
- MOGAT3 (monoacylglycerol O-acyltransferase 3)
- MTTP (microsomal triglyceride transfer protein)
- P4HB (prolyl 4-hydroxylase subunit beta)
- PLB1 (phospholipase B1)
- PNLIP (pancreatic lipase)
- PNLIPRP1 (pancreatic lipase related protein 1)
- PNLIPRP2 (pancreatic lipase related protein 2 (gene/pseudogene))
- PNPLA3 (patatin like domain 3, 1-acylglycerol-3-phosphate O-acyltransferase)
- PNPLA4 (patatin like domain 4, phospholipase and triacylglycerol lipase)
- SLC27A1 (solute carrier family 27 member 1)

Gene set: TG(22:0/22:0/20:2n6)
Link: http://www.hmdb.ca/metabolites/HMDB46393
